NCIH441 LUNG TenPx15
Homo sapiens, Enrichr library CCLE Proteomics 2020

Set type: proteins with high abundance in a cell line or tissue by mass spectrometry
Resource: https://portals.broadinstitute.org/ccle

Genes (674):
A2M, AADAT, AARS1, AASDH, ABCF3, ABR, ACAD10, ACAD8, ACAP2, ACAP3, ACO1, ACOT1, ACP3, ACSF2, ACSS2, ACVR1, ADAM28, ADGRF5, ADH1C, ADK, AFP, AGO1, AHCY, AKAP9, AKTIP,
ALCAM, ALDH5A1, ALX1, AMBP, AMT, ANKFY1, ANKRD13A, ANKRD50, ANXA11, ANXA7, AP1G2, AP3M2, AP4S1, APAF1, APEX1, APOOL, APP, ARAP1, ARF3, ARFGEF1, ARFIP1, ARHGAP10, ARHGAP24, ARHGAP4, ARHGEF3,
ARHGEF38, ARL6IP5, ARMC10, ARRB1, ARRB2, ARSB, ASAH1, ASL, ASNS, ATP11C, ATP2C2, ATP8A1, ATP9A, ATP9B, ATPAF2, AVL9, AZGP1, B4GALNT3, BCAN, BCKDK, BCL6, BICDL2, BLTP3A, BMP7, BRAF,
BRI3, C7, CA13, CAB39, CADPS2, CAMK2B, CAMK2D, CAND1, CAND2, CAP1, CARD6, CASD1, CASP4, CASP5, CASP8, CASTOR1, CCDC127, CCDC90B, CCPG1, CD55, CD63, CDK5, CDO1, CEP104, CEP44,
CEP68, CERK, CERS4, CERT1, CFAP100, CFH, CHKA, CIAO3, CLDN12, CLIC2, CMTM3, CNDP2, COG1, COG2, COG4, COG5, COG6, COG7, COG8, COMP, COPG2, CPD, CPNE2, CRACR2B, CREBRF,
CRYBG3, CSAD, CSTB, CTC1, CTH, CTSC, CTSS, CYB5A, D2HGDH, DALRD3, DAPP1, DCAF12, DCLRE1A, DENND11, DGKH, DGKQ, DGUOK, DHODH, DHRS13, DHRS7, DHRS9, DHX58, DIAPH1, DIP2A, DLX1,
DNAAF5, DNAJB5, DNAL4, DOCK9, DOP1B, DPP3, DUSP22, DUSP6, ECI1, EDEM1, ELF3, ELFN2, EMB, ENTPD3, ENTPD4, EPHA7, ETFRF1, EVI5L, EXOC1, EXOC2, EXOC3, EXOC4, EXOC5, EXOC6B, EXOC7,
EXOC8, F2RL1, FAM185A, FAM3C, FARS2, FASTK, FBLL1, FBXL15, FBXL8, FBXO21, FBXW4, FBXW8, FBXW9, FCHO2, FERRY3, FGD6, FGGY, FHIP1A, FHOD1, FIG4, FLOT1, FLOT2, FLT1, FLT4, FNTA,
FOXP2, FUCA1, FUT3, FUT8, FYCO1, GALC, GALE, GALM, GALNT11, GALNT16, GALNT7, GALNT8, GAN, GC, GCC1, GDPD1, GFPT1, GLB1L2, GLB1L3, GLTP, GMPR2, GNPDA1, GORASP2, GPD1L, GPD2,
GRAMD4, GRHL1, GRID2IP, GRM5, GTPBP10, GTPBP8, GUCY1B1, GYPC, HARS1, HARS2, HDAC10, HEATR5B, HES1, HGSNAT, HIBCH, HK2, HMCN1, HMGA1, HMGB3, HMGCL, HNMT, HPGD, HS6ST2, HSD3B1, HSH2D,
IDS, IFI16, IFRD1, IFT70A, IKBKB, IL1R1, IL33, IL4R, INPP4A, INPP4B, IPO4, IQSEC2, IRF7, ISG15, ITCH, ITFG1, ITGB2, ITIH2, ITPKA, IVD, JMJD7, JMY, KANSL1L, KATNIP, KCTD12,
KIF21B, KLB, KLHL24, KLHL8, KNDC1, KNG1, KPNA6, KRT8, KSR2, LAMTOR1, LETMD1, LIF, LIFR, LMF1, LMTK2, LNPEP, LONP1, LPIN2, LPP, LRBA, LRG1, LRP10, LTA4H, LTF, LYRM4,
LYRM9, MACF1, MAN2A1, MANBA, MAP2K4, MAP3K11, MAP3K5, MAP3K6, MAP4K3, MAPK11, MAPK12, MAPK3, MAPK9, MBOAT1, MBTPS1, MCCC1, MCCC2, MCTP2, MCU, MCUR1, MDFIC, MDK, ME2, ME3, MECP2,
MET, MFSD11, MGAT1, MIA2, MILR1, MISO1, MKNK2, MLPH, MLYCD, MOB3C, MOS, MRTFB, MSANTD2, MSN, MT-ND2, MTERF4, MTG2, MTHFD1, MTMR1, MTMR3, MTMR4, MTR, MTRFR, MUC19, MUC21,
MUC4, MX2, MYD88, MYO19, MYO5C, MYT1L, N4BP1, NAA25, NAALADL2, NADK, NADSYN1, NAGA, NAGLU, NAMPT, NAPSA, NARS2, NBEA, NBR1, NDEL1, NFE2L3, NFKBIA, NIPA1, NKX2-1, NLN, NME4,
NOS3, NOXA1, NPC1L1, NPC2, NPEPPS, NPRL2, NPRL3, NSF, NSUN3, NT5C2, NT5C3B, NTHL1, NUBPL, OARD1, OCIAD2, OMA1, OSGEP, OSMR, P2RX4, PACS1, PACS2, PAFAH2, PAK1, PAK3, PAK6,
PAPSS2, PAQR3, PARP4, PC, PCDHGB3, PCGF6, PDCD10, PDGFA, PEF1, PEX10, PEX11B, PEX12, PFKL, PGAP3, PGGT1B, PHKA1, PI4K2B, PIK3CA, PIK3CD, PIP4K2B, PIP4P1, PITPNM3, PLA2G2A, PLAT, PLAU,
PLCB1, PLEKHM1, PLEKHN1, PLGRKT, PMAIP1, POC1B-GALNT4, PON1, PON3, PPP1R12B, PPP1R21, PPP1R7, PPP2R3A, PPP2R5B, PPP2R5E, PREPL, PRKAA1, PRKAR2A, PRKAR2B, PRODH, PROS1, PRSS2, PRSS22, PRSS3, PSAP, PTPRH,
PUS1, PYCR2, PYGL, QSOX1, R3HDM4, RAB19, RAB1A, RAB27A, RAB27B, RAB34, RAB38, RAB40C, RAD1, RAI14, RAP2B, RAPH1, RASA4, RASEF, RASSF3, RBFA, RCAN3, RDH14, RELCH, RGL2, RGP1,
RGS10, RHOBTB3, RIC1, RIGI, RIPK1, RIPK3, RNASEL, RNF121, RNF130, RNF135, RNF170, RNFT1, RNPEPL1, RPS6KA3, RRAGA, RRAGB, RRAGC, RRAGD, RUBCN, RUSC2, RXRB, SAMTOR, SARS1, SATB2, SCARB2,
SCEL, SCNN1A, SDR16C5, SEC22A, SEMA3A, SERPINB6, SERPINF2, SESN2, SESN3, SFT2D2, SGK3, SGMS1, SGPP2, SGSM3, SH3PXD2B, SHPK, SIPA1, SLAMF6, SLC12A9, SLC16A7, SLC1A1, SLC25A21, SLC25A23, SLC25A26, SLC25A29,
SLC29A3, SLC2A12, SLC34A2, SLC35E2B, SLC43A3, SLC44A4, SLC46A1, SLC6A9, SLFN5, SLIT1, SMYD3, SNX18, SNX24, SNX27, SOCS6, SOWAHB, SOX1, SPIDR, SPIRE2, SPRED2, SPRR1B, SPRR3, SPTB, SRD5A3, SRGAP3,
SRPX2, SSH3, ST6GALNAC1, STAP2, STEAP1, STEAP4, STK10, STK11, STK16, STK17B, STK25, STK39, STRA6, STRADA, STRIP2, STS, SULF1, SULT1C2, SYDE2, SYNJ1, SYPL1, SYTL1, SYTL5, TACSTD2, TAOK1,
TAOK3, TBC1D23, TBC1D24, TBC1D2B, TBCCD1, TBCK, TC2N, TCAF2, TCN1, TCN2, TCP11L2, TDRD1, TDRP, TECPR1, TESK1, TFPI2, THBS4, TIAM2, TM9SF4, TMC5, TMCO4, TMCO6, TMEM126B, TMEM127, TMEM168,
TMEM175, TMEM179B, TMEM192, TMEM268, TMEM45B, TMEM54, TMEM63A, TMEM87A, TMEM87B, TMPRSS11E, TMTC4, TNPO1, TP53I11, TP53I3, TP53RK, TPCN1, TRADD, TRAPPC10, TREM1, TRIM25, TRIM38, TRIM5, TRIM62, TRIP6, TRMT2B,
TRMT5, TRMU, TSC1, TSC22D3, TSEN15, TSPAN6, TTC27, TTC39A, TTC39C, TTC9, TXNDC17, TXNRD1, TXNRD3, UBLCP1, UGP2, UNC13B, UNC13C, UNG, USH2A, USP13, USP25, USP35, USP43, VAC14, VAV1,
VEZT, VMA12, VPS50, VPS8, VSTM2L, VWA5B2, WARS1, WDR37, WDR4, WDR44, WWOX, XPNPEP1, XPOT, ZC3H12C, ZDHHC16, ZDHHC17, ZDHHC24, ZDHHC9, ZNF205, ZNF331, ZNF521, ZNF66, ZNF821, ZSCAN18
